# sulfamethazine

Organism: Homo sapiens
Source: DSigDB
Evidence: text mining of abstracts

Genes named with it (4):
- BBS9 (Bardet-Biedl syndrome 9): PMID 21671426, 24432646, 24731337, 24648295, 22939206, 24666935
- EMD (emerin): PMID 20669010, 20005022, 21459663, 21351294, 20817447, 24666935
- KSR1 (kinase suppressor of ras 1): PMID 24113548, 19963297, 24440252, 21439606, 21237262, 21190806
- TSPAN1 (tetraspanin 1): PMID 21946899, 24013186, 24013186, 20430842, 21317369, 21317369
